Organism: Canis lupus familiaris
Source: Gene Ontology annotations
Aspect: biological process
Evidence codes: IEA electronic annotation

Genes annotated directly: involved in, IEA (5):
SIK1, STK11, DAPK2, TSC2, IKBKG

GO term: anoikis
Apoptosis triggered by inadequate or inappropriate adherence to substrate e.g. after disruption of the interactions between normal epithelial cells and the extracellular matrix.
Identifier: GO:0043276
Synonyms: detachment induced cell death; suspension induced apoptosis
Parent terms: is a apoptotic process
